PMC3145766-pone.0022856.s007.xlsx-Down-reg-overrep-bp-BINGO-Unnamed 125
Homo sapiens, Enrichr library Rummagene signatures

Study: PMC3145766
Set type: gene sets mined from supplementary tables of open-access papers
Resource: https://rummagene.com/

Labelled down (12):
HNRNPA1, MDC1, AGTRAP, CTSZ, PLSCR3, ADGRG2, HSPA4, SLC29A1, GALNT12, HNRNPA1L2, DOCK10, HNRNPA1L3
